# NEURODEVELOPMENTAL DISORDER WITH SEVERE MOTOR IMPAIRMENT, ABSENT LANGUAGE, CEREBRAL HYPOMYELINATION, AND BRAIN ATROPHY

Organism: Rattus norvegicus
Source: Rat Genome Database disease ontology annotations
Evidence codes: ISO sequence orthology

This disease is characterized by the onset of these features soon after birth or in early infancy. Affected individuals make almost no developmental progress, are unable to sit or walk, do not acquire speech, have poor visual fixation, and show poor overall growth associated with feeding problems. Brain imaging shows hypomyelination, thin corpus callosum, and cerebral and cerebellar atrophy.

Genes annotated directly (1):
- Taf8 (TATA-box binding protein associated factor 8): ISO from OMIM; ISO from ClinVar PMID:25741868

Identifier: DOID:9007324
Synonyms: NEDMLHB
Parent terms: is a Neurodevelopmental Disorders; is a Atrophy; is a Hereditary Central Nervous System Demyelinating Diseases; is a Motor Disorders; is a language disorder
